Set: PML
Organism: Homo sapiens
Source: Harmonizome dataset ENCODE Transcription Factor Targets (part 3 of 4)
Set type: transcription factor
Association: target gene-transcription factor associations by binding of transcription factor near transcription start site of gene
Measurement: transcription factor DNA-binding by ChIP-seq
promyelocytic leukemia. The protein encoded by this gene is a member of the tripartite motif (TRIM) family. The TRIM motif includes three zinc-binding domains, a RING, a B-box type 1 and a B-box type 2, and a coiled-coil region. This phosphoprotein localizes to nuclear bodies where it functions as a transcription factor and tumor suppressor. Its expression is cell-cycle related and it regulates the p53 response to oncogenic signals. The gene is often involved in the translocation with the retinoic acid receptor alpha gene associated with acute promyelocytic leukemia (APL). Extensive alternative splicing of this gene results in several variations of the protein's central and C-terminal regions; all variants encode the same N-terminus. Alternatively spliced transcript variants encoding different isoforms have been identified. [provided by RefSeq, Jul 2008] (NCBI Entrez Gene Database, 5371)
Link: http://www.ncbi.nlm.nih.gov/gene/5371

Genes, continued:
MCOLN3, MCPH1, MCRIP1, MCRIP2, MCRS1, MCTS1, MCTS2, MCU, MCUB, MCUR1, MDC1, MDFIC, MDH1, MDH1B, MDH2, MDK, MDM2, MDM4, MDN1, MDP1, MDS2, ME1, ME2, MEA1, MEAF6,
MEAK7, MECOM, MECP2, MECR, MED1, MED10, MED11, MED12, MED12L, MED13, MED13L, MED14, MED15, MED16, MED17, MED18, MED19, MED20, MED21, MED22, MED23, MED24, MED25, MED26, MED27,
MED28, MED29, MED30, MED31, MED4, MED6, MED7, MED8, MED9, MEF2A, MEF2B, MEF2D, MEGF8, MEGF9, MEI1, MEIG1, MEIOB, MEIS1, MEIS2, MELK, MELTF, MELTF-AS1, MEMO1, MEN1, MEPCE,
MESD, MESP1, MEST, METAP1, METAP1D, METAP2, METRNL, METTL1, METTL13, METTL14, METTL15, METTL16, METTL17, METTL18, METTL21A, METTL22, METTL23, METTL25, METTL25B, METTL26, METTL2A, METTL2B, METTL3, METTL4, METTL5,
METTL6, METTL8, METTL9, MEX3A, MEX3B, MEX3C, MEX3D, MFAP1, MFAP3, MFGE8, MFN1, MFN2, MFNG, MFSD1, MFSD11, MFSD12, MFSD2A, MFSD2B, MFSD6, MFSD6L, MFSD8, MGA, MGAT1, MGAT2, MGAT3,
MGAT4A, MGAT4B, MGAT5, MGC16275, MGC72080, MGLL, MGME1, MGMT, MGRN1, MGST1, MGST2, MGST3, MIA2, MIA3, MIB1, MIB2, MICAL1, MICAL2, MICALL1, MICALL2, MICOS10, MICOS10-NBL1, MICOS13, MICU1, MICU2,
MICU3, MID1IP1, MIDEAS, MIDN, MIEF1, MIEF2, MIEN1, MIER1, MIER2, MIF, MIF4GD, MIGA1, MIGA2, MIIP, MIMS1, MINDY1, MINDY2, MINDY3, MINDY4, MINK1, MINPP1, MIOS, MIPEP, MIPOL1, MIR106B,
MIR10A, MIR1181, MIR1204, MIR1205, MIR1207, MIR1224, MIR1226, MIR1227, MIR1229, MIR1234, MIR1238, MIR1245A, MIR1245B, MIR1248, MIR126, MIR1260B, MIR128-1, MIR1281, MIR1282, MIR1284, MIR1286, MIR1291, MIR1292, MIR1304, MIR1306,
MIR1307, MIR130B, MIR132, MIR141, MIR142, MIR144, MIR1469, MIR146A, MIR146B, MIR148A, MIR148B, MIR150, MIR153-1, MIR1538, MIR1539, MIR155, MIR17, MIR17HG, MIR181A2HG, MIR182, MIR18A, MIR1908, MIR191, MIR1915, MIR1915HG,
MIR193B, MIR194-1, MIR196A1, MIR19A, MIR19B1, MIR200C, MIR202, MIR203A, MIR203B, MIR20A, MIR21, MIR2110, MIR212, MIR215, MIR218-2, MIR223, MIR2277, MIR22HG, MIR23A, MIR23AHG, MIR24-2, MIR25, MIR27A, MIR2861, MIR29A,
MIR29B1, MIR301B, MIR3124, MIR3128, MIR3138, MIR3142, MIR3143, MIR3150A, MIR3150B, MIR3153, MIR3155A, MIR3155B, MIR3158-1, MIR3158-2, MIR3175, MIR3178, MIR3180-5, MIR3184, MIR3187, MIR3188, MIR3189, MIR3190, MIR3191, MIR3193, MIR3199-1,
MIR3199-2, MIR320A, MIR324, MIR330, MIR335, MIR339, MIR33A, MIR345, MIR3610, MIR3613, MIR3615, MIR3618, MIR3620, MIR3621, MIR3648-1, MIR3651, MIR3652, MIR3654, MIR3655, MIR3656, MIR365A, MIR3661, MIR3662, MIR3665, MIR3667HG,
MIR3678, MIR3680-1, MIR3684, MIR3687-1, MIR378D2, MIR3912, MIR3913-1, MIR3913-2, MIR3917, MIR3918, MIR3925, MIR3928, MIR3936HG, MIR3939, MIR3944, MIR3945, MIR3960, MIR423, MIR425, MIR4252, MIR4256, MIR4257, MIR4258, MIR4280, MIR4285,
MIR4289, MIR4321, MIR4322, MIR4323, MIR4426, MIR4429, MIR4434, MIR4437, MIR4441, MIR4442, MIR4443, MIR4449, MIR4453, MIR4453HG, MIR4462, MIR4466, MIR4467, MIR4469, MIR4470, MIR4471, MIR4472-2, MIR4479, MIR4482, MIR4491, MIR4492,
MIR4493, MIR4505, MIR4513, MIR4515, MIR4519, MIR451A, MIR451B, MIR4520-1, MIR4520-2, MIR4521, MIR4522, MIR4523, MIR4526, MIR4530, MIR4536-1, MIR4634, MIR4638, MIR4639, MIR4641, MIR4645, MIR4646, MIR4647, MIR4651, MIR4658, MIR4659A,
MIR4659B, MIR4664, MIR4665, MIR4666A, MIR4672, MIR4674, MIR4678, MIR4683, MIR4687, MIR4690, MIR4706, MIR4707, MIR4708, MIR4710, MIR4716, MIR4721, MIR4727, MIR4729, MIR4732, MIR4733, MIR4734, MIR4736, MIR4738, MIR4740, MIR4741,
MIR4745, MIR4746, MIR4749, MIR4750, MIR4751, MIR4754, MIR4757, MIR4761, MIR4766, MIR4767, MIR4769, MIR4781, MIR4784, MIR4792, MIR4795, MIR484, MIR548C, MIR548H2, MIR548Z, MIR564, MIR567, MIR589, MIR611, MIR612, MIR615,
MIR623, MIR631, MIR632, MIR636, MIR638, MIR639, MIR641, MIR642B, MIR648, MIR658, MIR659, MIR663A, MIR663B, MIR671, MIR7-3, MIR7-3HG, MIR760, MIR762, MIR766, MIR9-1, MIR92A1, MIR92B, MIR93, MIR933, MIR939,
MIR99B, MIRLET7BHG, MIRLET7D, MIRLET7E, MIRLET7I, MIS12, MIS18A, MIS18BP1, MISO1, MISP, MITD1, MIX23, MKI67, MKKS, MKLN1, MKNK1, MKNK2, MKRN1, MKRN2, MKRN3, MKS1, MLEC, MLF1, MLF2, MLH1,
MLH3, MLKL, MLLT1, MLLT10, MLLT11, MLLT3, MLLT6, MLPH, MLST8, MLX, MLXIP, MLXIPL, MMAA, MMAB, MMACHC, MMADHC, MMD, MMGT1, MMP15, MMP17, MMP23B, MMS19, MMS22L, MMUT, MNAT1,
MND1, MNMIP1, MNS1, MNT, MNX1, MOAP1, MOB1A, MOB1B, MOB2, MOB3A, MOB3C, MOB4, MOCOS, MOCS2, MOCS3, MOGAT2, MOGS, MON1A, MON1B, MON2, MORC2, MORC2-AS1, MORC3, MORF4L1, MORF4L2,
MORN1, MORN2, MORN4, MORN5, MOSMO, MOSPD1, MOSPD2, MOSPD3, MOV10, MPC1, MPC2, MPDU1, MPEG1, MPG, MPHOSPH10, MPHOSPH6, MPHOSPH8, MPI, MPLKIP, MPND, MPP1, MPPE1, MPRIP, MPST, MPV17,
MPV17L2, MPZL1, MPZL3, MR1, MRE11, MREG, MRFAP1, MRFAP1L1, MRGBP, MRGPRE, MRI1, MRM1, MRM2, MRM3, MRNIP, MROH8, MRPL1, MRPL10, MRPL11, MRPL12, MRPL13, MRPL14, MRPL15, MRPL16, MRPL17,
MRPL18, MRPL19, MRPL2, MRPL20, MRPL21, MRPL22, MRPL23, MRPL24, MRPL27, MRPL28, MRPL3, MRPL30, MRPL32, MRPL33, MRPL34, MRPL35, MRPL36, MRPL37, MRPL38, MRPL39, MRPL4, MRPL40, MRPL41, MRPL42, MRPL43,
MRPL44, MRPL45, MRPL45P2, MRPL46, MRPL47, MRPL48, MRPL49, MRPL50, MRPL51, MRPL52, MRPL53, MRPL54, MRPL55, MRPL57, MRPL58, MRPL9, MRPS10, MRPS11, MRPS12, MRPS14, MRPS15, MRPS16, MRPS17, MRPS18A, MRPS18C,
MRPS2, MRPS21, MRPS22, MRPS23, MRPS24, MRPS25, MRPS26, MRPS27, MRPS28, MRPS30, MRPS31, MRPS33, MRPS34, MRPS35, MRPS5, MRPS6, MRPS7, MRPS9, MRRF, MRS2, MRTFA, MRTFB, MRTO4, MS4A1, MS4A3,
MS4A6A, MS4A7, MSANTD2, MSANTD3, MSANTD4, MSC, MSH2, MSH3, MSH4, MSH6, MSI2, MSL1, MSL2, MSL3, MSL3B, MSLNL, MSMO1, MSN, MSRA, MSRB1, MSRB2, MST1, MST1P2, MST1R, MSTO1,
MSTO2P, MSX1, MSX2, MT1X, MT2A, MTA2, MTA3, MTAP, MTARC2, MTBP, MTCH1, MTCH2, MTCP1, MTDH, MTERF1, MTERF2, MTERF3, MTERF4, MTF1, MTF2, MTFMT, MTFP1, MTFR1, MTFR1L, MTFR2,
MTG1, MTG2, MTHFD1, MTHFD1L, MTHFD2, MTHFD2L, MTHFR, MTHFS, MTHFSD, MTIF2, MTIF3, MTM1, MTMR1, MTMR10, MTMR12, MTMR14, MTMR2, MTMR3, MTMR4, MTMR6, MTMR8, MTMR9, MTMR9LP, MTNAP1, MTO1,
MTOR, MTPAP, MTPN, MTR, MTRES1, MTREX, MTRF1, MTRF1L, MTRFR, MTRR, MTSS2, MTTP, MTX1, MTX2, MTX3, MUC1, MUC17, MUL1, MUM1, MUS81, MUTYH, MVB12A, MVD, MVK, MVP,
MX2, MXD1, MXD3, MXD4, MXI1, MYADM, MYB, MYBBP1A, MYBL1, MYBL2, MYBPC2, MYBPHL, MYC, MYCBP, MYCBP2, MYCBPAP, MYCL, MYD88, MYDGF, MYEF2, MYEOV, MYG1, MYH10, MYH14, MYH7B,
MYH9, MYL12A, MYL12B, MYL4, MYL5, MYL6, MYL6B, MYLIP, MYLK-AS1, MYLK4, MYNN, MYO15A, MYO15B, MYO18A, MYO18B, MYO19, MYO1B, MYO1C, MYO1D, MYO1E, MYO1F, MYO1G, MYO5A, MYO5C, MYO6,
MYO9A, MYO9B, MYORG, MYPOP, MYSM1, MZB1, MZF1, MZT1, MZT2A, MZT2B, N4BP1, N4BP2, N4BP2L1, N4BP2L2, N4BP3, NAA10, NAA11, NAA15, NAA16, NAA20, NAA25, NAA30, NAA35, NAA38, NAA40,
NAA50, NAA60, NAA80, NAAA, NAB1, NAB2, NABP1, NABP2, NACA, NACC1, NACC2, NADK, NADK2, NADSYN1, NAE1, NAF1, NAGA, NAGK, NAGLU, NAGPA, NAIF1, NAMPT, NANOS1, NANP, NANS,
NAP1L1, NAP1L4, NAPA, NAPB, NAPEPLD, NAPG, NAPRT, NAPSA, NAPSB, NARF, NARS1, NARS2, NASP, NAT10, NAT14, NAT9, NAXD, NAXE, NBAS, NBEAL1, NBEAL2, NBN, NBPF1, NBPF15, NBPF3,
NBR1, NBR2, NCALD, NCAPD2, NCAPD3, NCAPG, NCAPG2, NCAPH, NCAPH2, NCBP1, NCBP2, NCBP3, NCDN, NCEH1, NCF2, NCF4, NCK1, NCK2, NCKAP1, NCKAP1L, NCKAP5L, NCKIPSD, NCLN, NCOA2, NCOA3,
NCOA4, NCOA5, NCOA6, NCOA7, NCOR1, NCOR2, NCR1, NCR2, NCR3LG1, NCSTN, NDC1, NDC80, NDE1, NDEL1, NDFIP1, NDFIP2, NDOR1, NDRG1, NDRG3, NDST2, NDUFA1, NDUFA10, NDUFA11, NDUFA12, NDUFA13,
NDUFA2, NDUFA3, NDUFA5, NDUFA6, NDUFA7, NDUFA8, NDUFA9, NDUFAB1, NDUFAF1, NDUFAF2, NDUFAF3, NDUFAF4, NDUFAF5, NDUFAF6, NDUFAF7, NDUFAF8, NDUFB1, NDUFB10, NDUFB11, NDUFB2, NDUFB3, NDUFB4, NDUFB5, NDUFB6, NDUFB7,
NDUFB8, NDUFB9, NDUFC1, NDUFC2, NDUFC2-KCTD14, NDUFS1, NDUFS3, NDUFS4, NDUFS5, NDUFS6, NDUFS7, NDUFS8, NDUFV1, NDUFV2, NDUFV3, NEAT1, NEBL, NECAB3, NECAP1, NECAP2, NECTIN1, NECTIN2, NEDD1, NEDD4, NEDD4L,
NEDD8, NEDD8-MDP1, NEDD9, NEIL1, NEIL2, NEIL3, NEK1, NEK10, NEK11, NEK2, NEK3, NEK4, NEK6, NEK7, NEK8, NEK9, NELFA, NELFB, NELFCD, NEMF, NEMP1, NEMP2, NENF, NEO1, NET1,
NETO2, NEU1, NEU3, NEURL2, NEURL3, NEURL4, NEUROG2, NEXMIF, NF1, NF2, NFAT5, NFATC2IP, NFATC3, NFATC4, NFE2, NFE2L1, NFE2L2, NFE2L3, NFIA, NFIC, NFIL3, NFKB1, NFKB2, NFKBIA, NFKBIB,
NFKBID, NFKBIE, NFKBIL1, NFKBIZ, NFRKB, NFS1, NFU1, NFX1, NFXL1, NFYA, NFYB, NFYC, NGDN, NGFR, NGLY1, NGRN, NHEJ1, NHERF1, NHLRC1, NHLRC2, NHLRC3, NHLRC4, NHP2, NIBAN1, NIBAN3,
NICN1, NICOL1, NID1, NIF3L1, NIFK, NIN, NINJ1, NINL, NIP7, NIPA1, NIPA2, NIPAL1, NIPAL2, NIPAL3, NIPBL, NIPSNAP1, NIPSNAP2, NIPSNAP3A, NIPSNAP3B, NISCH, NIT1, NIT2, NKAP, NKAPD1, NKAPL,
NKAPP1, NKG7, NKIRAS1, NKIRAS2, NKRF, NKTR, NLE1, NLGN3, NLK, NLN, NLRC3, NLRC4, NLRP6, NLRX1, NMB, NMD3, NME1, NME1-NME2, NME2, NME3, NME4, NME6, NME7, NMI, NMNAT1,
NMNAT3, NMRAL1, NMRK1, NMT1, NMT2, NMU, NMUR1, NNMT, NNT, NOA1, NOB1, NOC2L, NOC3L, NOC4L, NOCT, NOD1, NOD2, NOL10, NOL11, NOL12, NOL4L, NOL6, NOL7, NOL8, NOL9,
NOLC1, NOM1, NONO, NOP10, NOP14, NOP14-AS1, NOP16, NOP2, NOP53, NOP56, NOP58, NOP9, NOPCHAP1, NOSIP, NOTCH1, NOTCH2, NOTCH2NLA, NOXA1, NOXO1, NPAS4, NPAT, NPB, NPC1, NPC2, NPDC1,
NPEPPS, NPFF, NPHP1, NPHP3, NPHP3-ACAD11, NPHP3-AS1, NPHP4, NPL, NPLOC4, NPM1, NPM3, NPNT, NPRL2, NPRL3, NPTN, NPY1R, NQO1, NQO2, NR1D1, NR1D2, NR1H2, NR1H3, NR2C1, NR2C2, NR2C2AP,
NR2F6, NR3C1, NR3C2, NR4A2, NR4A3, NR6A1, NRADDP, NRARP, NRAS, NRBF2, NRBP1, NRCAM, NRDC, NRDE2, NRF1, NRG2, NRIP1, NRIP3, NRM, NRP1, NRROS, NRSN2, NRTN, NRXN3, NSA2,
NSD1, NSDHL, NSFL1C, NSL1, NSMAF, NSMCE1, NSMCE2, NSMCE3, NSMCE4A, NSMF, NSRP1, NSUN2, NSUN3, NSUN4, NSUN5, NSUN6, NSUN7, NT5C, NT5C2, NT5C3A, NT5DC1, NT5DC2, NT5DC3, NT5E, NT5M,
NTAN1, NTHL1, NTMT1, NTPCR, NTRK1, NUAK2, NUB1, NUBP1, NUBP2, NUBPL, NUCB1, NUCB2, NUCKS1, NUCLEOLIN, NUDC, NUDCD1, NUDCD2, NUDCD3, NUDT1, NUDT12, NUDT13, NUDT15, NUDT16, NUDT16L1, NUDT17,
NUDT18, NUDT19, NUDT2, NUDT21, NUDT22, NUDT3, NUDT4, NUDT4B, NUDT5, NUDT6, NUDT7, NUDT8, NUDT9, NUF2, NUFIP1, NUFIP2, NUMA1, NUMB, NUMBL, NUP107, NUP133, NUP153, NUP155, NUP160, NUP188,
NUP205, NUP210, NUP210L, NUP214, NUP35, NUP37, NUP42, NUP43, NUP50, NUP54, NUP58, NUP62, NUP62CL, NUP85, NUP88, NUP93, NUP98, NUS1, NUSAP1, NUTF2, NVL, NXF1, NXNL2, NXPE3, NXPH3,
NXT1, NXT2, OARD1, OAS1, OAS2, OAS3, OAT, OAZ1, OAZ2, OAZ3, OBI1, OBSL1, OCEL1, OCIAD1, OCLN, OCRL, ODAD1, ODAD3, ODAD4, ODC1, ODF2, ODF2L, ODR4, OFD1, OGA,
OGDH, OGFOD1, OGFOD2, OGFOD3, OGFR, OGG1, OGT, OIP5, OIP5-AS1, OLA1, OLMALINC, OMA1, ONECUT2, OPA1, OPA3, OPHN1, OPLAH, OPN1SW, OPN3, OPRL1, OPTN, OR2L13, OR2T1, OR51B5, OR51T1,
OR52A1, OR52A5, ORAI1, ORAI2, ORAI3, ORC1, ORC2, ORC3, ORC4, ORC5, ORC6, ORMDL1, ORMDL2, ORMDL3, OS9, OSBP, OSBPL11, OSBPL1A, OSBPL2, OSBPL3, OSBPL6, OSBPL7, OSBPL8, OSBPL9, OSCAR,
OSCP1, OSER1, OSGEP, OSGEPL1, OSGIN1, OSGIN2, OSM, OSR2, OST4, OSTC, OSTF1, OSTM1, OTUB1, OTUB2, OTUD1, OTUD3, OTUD4, OTUD5, OTUD6B, OTUD7B, OTULIN, OTX1, OVCA2, OVOL1, OVOL2,
OXA1L, OXCT1, OXLD1, OXNAD1, OXSM, OXSR1, P2RX4, P2RX6, P2RY1, P2RY10, P2RY11, P2RY12, P2RY8, P3H1, P3H2, P3H3, P3H4, P4HA1, P4HA2, P4HB, P4HTM, PA2G4, PAAF1, PABIR1, PABIR2,
PABIR3, PABPC1, PABPC1L, PABPC4, PABPN1, PACC1, PACRG, PACRGL, PACS1, PACS2, PACSIN2, PACSIN3, PAF1, PAFAH1B1, PAFAH1B2, PAFAH1B3, PAFAH2, PAG1, PAGE5, PAGR1, PAICS, PAIP1, PAIP2, PAK1, PAK1IP1,
PAK2, PAK4, PALB2, PALD1, PALM2AKAP2, PALS1, PALS2, PAM, PAM16, PAN2, PAN3, PAN3-AS1, PANK1, PANK2, PANK3, PANK4, PANX1, PAOX, PAPOLA, PAPOLG, PAPSS1, PAQR3, PAQR4, PAQR6, PAQR8,
PARD6A, PARD6B, PARK7, PARL, PARM1, PARN, PARP1, PARP10, PARP11, PARP12, PARP14, PARP15, PARP16, PARP2, PARP3, PARP4, PARP6, PARP8, PARP9, PARPBP, PARS2, PARVG, PASK, PATJ, PATL1,
PATZ1, PAWR, PAX5, PAX6, PAX6-AS1, PAXBP1, PAXBP1-AS1, PAXIP1, PAXX, PBDC1, PBK, PBLD, PBRM1, PBX2, PBX3, PBX4, PBXIP1, PC, PCBD1, PCBD2, PCBP1, PCBP1-AS1, PCBP2, PCBP4, PCCA,
PCCB, PCDH1, PCDH9, PCDHGA11, PCDHGC3, PCED1A, PCED1B, PCF11, PCGF1, PCGF2, PCGF3, PCGF5, PCGF6, PCID2, PCIF1, PCK1, PCK2, PCLAF, PCLO, PCM1, PCMT1, PCMTD1, PCMTD2, PCNA, PCNA-AS1,
PCNP, PCNT, PCNX1, PCNX2, PCNX3, PCNX4, PCOTH, PCSK4, PCSK7, PCSK9, PCTP, PCYOX1, PCYOX1L, PCYT1A, PDAP1, PDCD1, PDCD10, PDCD11, PDCD1LG2, PDCD2, PDCD2L, PDCD4, PDCD5, PDCD6, PDCD6IP,
PDCD7, PDCL, PDCL3, PDE12, PDE1B, PDE3B, PDE4A, PDE6D, PDE7A, PDE8A, PDF, PDGFA, PDGFB, PDHA1, PDHB, PDHX, PDIA3, PDIA4, PDIA5, PDIA6, PDIK1L, PDK1, PDK2, PDK3, PDLIM1,
PDLIM2, PDLIM5, PDLIM7, PDP1, PDP2, PDRG1, PDS5A, PDS5B, PDSS1, PDSS2, PDXDC1, PDXDC2P-NPIPB14P, PDXK, PDXP, PDZD11, PDZD8, PDZD9, PEA15, PEAK1, PEBP1, PECR, PEDS1, PEDS1-UBE2V1, PEF1, PEG10,
PELI1, PELI3, PELP1, PEMT, PEPD, PER1, PER2, PERP, PET100, PET117, PEX1, PEX10, PEX11A, PEX11B, PEX11G, PEX12, PEX13, PEX14, PEX16, PEX19, PEX2, PEX26, PEX3, PEX39, PEX5,
PEX6, PEX7, PFAS, PFDN1, PFDN2, PFDN4, PFDN5, PFKFB1, PFKFB2, PFKFB3, PFKFB4, PFKL, PFKM, PFKP, PFN1, PFN2, PFN4, PGAM1, PGAM2, PGAM5, PGAP1, PGAP2, PGAP3, PGAP6, PGBD1,
PGBD2, PGBD4, PGC, PGD, PGGHG, PGGT1B, PGK1, PGLS, PGM1, PGM2, PGM2L1, PGM3, PGP, PGPEP1, PGRMC1, PGRMC2, PGS1, PHACTR4, PHAF1, PHAX, PHB1, PHB2, PHC3, PHETA2, PHF1,
PHF10, PHF11, PHF12, PHF13, PHF14, PHF19, PHF2, PHF20, PHF20L1, PHF21A, PHF23, PHF24, PHF5A, PHF6, PHF7, PHF8, PHGDH, PHIP, PHKA2, PHKB, PHKG2, PHLDA1, PHLDA2, PHLDA3, PHLDB1,
PHLDB3, PHLPP1, PHOSPHO1, PHOSPHO2, PHOSPHO2-KLHL23, PHPT1, PHRF1, PHTF1, PHTF2, PHYH, PHYKPL, PI4K2A, PI4K2B, PI4KA, PI4KB, PIAS1, PIAS2, PIAS3, PIAS4, PIBF1, PICALM, PICK1, PIDD1, PIERCE1, PIEZO1,
PIEZO2, PIF1, PIGA, PIGB, PIGC, PIGF, PIGG, PIGH, PIGK, PIGL, PIGM, PIGN, PIGO, PIGP, PIGS, PIGT, PIGU, PIGV, PIGW, PIGX, PIGY, PIGZ, PIH1D1, PIH1D2, PIK3AP1,
PIK3C3, PIK3CA, PIK3CD, PIK3CD-AS1, PIK3CG, PIK3IP1, PIK3R1, PIK3R2, PIK3R3, PIK3R4, PIK3R5, PIK3R6, PIKFYVE, PILRB, PIM1, PIM2, PIM3, PIMREG, PIN1, PIN4, PINK1, PINX1, PIP4K2A, PIP4K2B, PIP4K2C,
PIP4P1, PIP4P2, PIP5K1A, PIP5K1B, PIP5K1C, PIP5KL1, PIR, PISD, PITHD1, PITPNA, PITPNB, PITPNC1, PITPNM1, PITRM1, PITX1, PJA1, PJA2, PJVK, PKD1, PKD1L1, PKD1L2, PKD2, PKD2L2, PKHD1L1, PKIA,
PKIB, PKIG, PKM, PKMYT1, PKN2, PKN3, PKNOX1, PKP3, PKP4, PLA1A, PLA2G12A, PLA2G15, PLA2G4C, PLA2G6, PLAA, PLAAT3, PLAG1, PLAGL1, PLAGL2, PLAU, PLAUR, PLBD2, PLCB2, PLCB3, PLCD3,
PLCG1, PLCG2, PLCL2, PLD1, PLD2, PLD3, PLD4, PLD6, PLEC, PLEK, PLEKHA1, PLEKHA2, PLEKHA3, PLEKHA8, PLEKHA8P1, PLEKHB2, PLEKHF1, PLEKHF2, PLEKHG2, PLEKHG7, PLEKHH1, PLEKHH3, PLEKHJ1, PLEKHM1P1, PLEKHM2,
PLEKHM3, PLEKHN1, PLEKHO1, PLEKHO2, PLGRKT, PLIN2, PLIN3, PLK1, PLK2, PLK3, PLK4, PLLP, PLOD1, PLOD2, PLOD3, PLP2, PLPBP, PLPP1, PLPP3, PLPP5, PLPP6, PLPPR2, PLPPR3, PLRG1, PLS1,
PLS3, PLSCR1, PLSCR2, PLSCR3, PLTP, PLXDC2, PLXNA3, PLXNB1, PLXNB2, PLXNB3, PLXNC1, PM20D2, PMAIP1, PMEL, PMEPA1, PMF1, PMF1-BGLAP, PML, PMM1, PMM2, PMPCA, PMPCB, PMS1, PMS2, PMS2P1,
PMS2P3, PMS2P4, PMS2P5, PMVK, PNISR, PNKD, PNKP, PNMA1, PNMA8A, PNMT, PNN, PNO1, PNP, PNPLA2, PNPLA4, PNPLA6, PNPLA7, PNPLA8, PNPO, PNPT1, PNRC1, PNRC2, POC1A, POC1B, POC1B-GALNT4,
POC5, PODNL1, POFUT1, POFUT2, POFUT3, POFUT4, POGK, POGLUT1, POGLUT2, POGLUT3, POGZ, POLA1, POLA2, POLB, POLD1, POLD2, POLD3, POLD4, POLDIP2, POLDIP3, POLE, POLE2, POLE3, POLE4, POLG,
POLG2, POLH, POLI, POLK, POLL, POLM, POLQ, POLR1A, POLR1B, POLR1C, POLR1D, POLR1E, POLR1F, POLR1G, POLR2A, POLR2B, POLR2C, POLR2D, POLR2E, POLR2F, POLR2G, POLR2H, POLR2I, POLR2J, POLR2J3,
POLR2J4, POLR2K, POLR2L, POLR2M, POLR3A, POLR3B, POLR3C, POLR3D, POLR3E, POLR3F, POLR3G, POLR3GL, POLR3H, POLR3K, POLRMT, POM121, POM121C, POM121L2, POMGNT2, POMK, POMP, POMT1, POMT2, PON2, POP1,
POP4, POP5, POP7, POR, PORCN, POT1, POU2AF1, POU2F1, POU2F2, POU2F3, POU6F1, PPA1, PPA2, PPAN, PPAN-P2RY11, PPARD, PPARGC1B, PPAT, PPBPP2, PPCDC, PPCS, PPDPF, PPFIA1, PPFIA3, PPFIBP1,
PPFIBP2, PPHLN1, PPIA, PPIB, PPIC, PPID, PPIE, PPIEL, PPIF, PPIG, PPIH, PPIL1, PPIL2, PPIL3, PPIL4, PPIL6, PPM1B, PPM1D, PPM1F, PPM1G, PPM1H, PPM1K, PPM1L, PPM1M, PPM1N,
PPME1, PPOX, PPP1CA, PPP1CB, PPP1CC, PPP1R12A, PPP1R12B, PPP1R12C, PPP1R13B, PPP1R13L, PPP1R14B, PPP1R15A, PPP1R15B, PPP1R16B, PPP1R2, PPP1R21, PPP1R26, PPP1R27, PPP1R35, PPP1R37, PPP1R3B, PPP1R3C, PPP1R3D, PPP1R3E, PPP1R3F,
PPP1R42, PPP1R7, PPP1R8, PPP1R9B, PPP2CA, PPP2CB, PPP2R1A, PPP2R1B, PPP2R2A, PPP2R3B, PPP2R3C, PPP2R5A, PPP2R5B, PPP2R5C, PPP2R5D, PPP2R5E, PPP3CA, PPP3CA-DT, PPP3CB, PPP3CC, PPP3R1, PPP4C, PPP4R1, PPP4R1L, PPP4R2,
PPP4R3A, PPP4R3B, PPP5C, PPP6C, PPP6R1, PPP6R2, PPP6R3, PPRC1, PPT1, PPTC7, PPWD1, PQBP1, PRADC1, PRAF2, PRAM1, PRAME, PRAP1, PRC1, PRCC, PRCP, PRDM10, PRDM10-DT, PRDM15, PRDM2, PRDM4,
PRDM5, PRDM7, PRDM8, PRDX1, PRDX2, PRDX3, PRDX4, PRDX5, PRDX6, PREB, PRECSIT, PRELID1, PRELID2, PRELID3A, PRELID3B, PREPL, PREX1, PRH1-PRR4, PRICKLE3, PRICKLE4, PRIM1, PRIM2, PRIMPOL, PRKAA1, PRKAB1,
PRKAB2, PRKACA, PRKACB, PRKAG1, PRKAR1A, PRKAR1B, PRKAR2A, PRKAR2B, PRKCA, PRKCB, PRKCD, PRKCE, PRKCH, PRKCI, PRKCQ, PRKCSH, PRKD2, PRKDC, PRKN, PRKRA, PRKRIP1, PRKX, PRLR, PRMT1, PRMT2,
PRMT2IP, PRMT3, PRMT5, PRMT6, PRMT7, PRMT9, PRND, PRNP, PROCA1, PRORP, PRORSD1P, PROS1, PROSER1, PROSER2, PROSER3, PRP4K, PRPF18, PRPF19, PRPF3, PRPF31, PRPF38A, PRPF38B, PRPF39, PRPF4, PRPF40A,
PRPF40B, PRPF6, PRPF8, PRPS1, PRPS2, PRPSAP1, PRPSAP2, PRR11, PRR12, PRR13, PRR14, PRR14L, PRR15, PRR15L, PRR18, PRR19, PRR7, PRRC1, PRRC2C, PRRG1, PRRG2, PRRG4, PRRT1, PRRT2, PRRT3,
PRSS16, PRSS21, PRSS22, PRSS23, PRSS27, PRSS30P, PRTFDC1, PRUNE1, PRXL2A, PRXL2B, PRXL2C, PSAP, PSAT1, PSCA, PSD, PSD4, PSEN1, PSEN2, PSENEN, PSIP1, PSKH1, PSMA1, PSMA2, PSMA3, PSMA3-AS1,
PSMA4, PSMA5, PSMA6, PSMA7, PSMB1, PSMB10, PSMB2, PSMB3, PSMB4, PSMB5, PSMB6, PSMB7, PSMB8, PSMC1, PSMC2, PSMC3, PSMC3IP, PSMC4, PSMC5, PSMC6, PSMD1, PSMD10, PSMD11, PSMD12, PSMD13,
PSMD14, PSMD2, PSMD3, PSMD4, PSMD5, PSMD6, PSMD7, PSMD8, PSMD9, PSME1, PSME2, PSME3, PSME3IP1, PSME4, PSMG1, PSMG2, PSMG3, PSMG4, PSPC1, PSPH, PSRC1, PSTK, PSTPIP1, PSTPIP2, PTAR1,
PTBP1, PTBP2, PTBP3, PTCD1, PTCD2, PTCD3, PTDSS1, PTDSS2, PTEN, PTER, PTGER3, PTGER4, PTGES2, PTGES3, PTGFRN, PTGIR, PTGR2, PTH2, PTK2, PTK2B, PTK6, PTMA, PTMS, PTOV1, PTP4A1,
PTP4A2, PTPA, PTPDC1, PTPMT1, PTPN1, PTPN11, PTPN12, PTPN13, PTPN18, PTPN2, PTPN22, PTPN23, PTPN4, PTPN6, PTPN7, PTPN9, PTPRC, PTPRCAP, PTPRG, PTPRK, PTPRVP, PTRH1, PTRH2, PTRHD1, PTS,
PTTG1, PTTG1IP, PUDP, PUF60, PUM1, PUM3, PURA, PURB, PURG, PUS1, PUS10, PUS3, PUS7, PUS7L, PUSL1, PVR, PVRIG, PVT1, PWP1, PWP2, PWWP2A, PXK, PXMP2, PXMP4, PXN,
PXT1, PXYLP1, PYCARD, PYCR1, PYCR2, PYCR3, PYGB, PYGL, PYGM, PYGO2, PYROXD1, PYROXD2, PYY2, QARS, QDPR, QKI, QNG1, QPCTL, QPRT, QRICH1, QRSL1, QSER1, QSOX1, QTGAL, QTMAN,
QTRT1, QTRT2, R3HCC1, R3HCC1L, R3HDM1, R3HDM4, RAB10, RAB11A, RAB11B, RAB11FIP1, RAB11FIP2, RAB11FIP3, RAB12, RAB13, RAB14, RAB17, RAB18, RAB1A, RAB1B, RAB20, RAB21, RAB22A, RAB23, RAB24, RAB25,
RAB26, RAB27A, RAB28, RAB29, RAB2A, RAB2B, RAB30, RAB31, RAB32, RAB33A, RAB33B, RAB34, RAB35, RAB39A, RAB39B, RAB3A, RAB3D, RAB3GAP1, RAB3GAP2, RAB3IP, RAB40C, RAB42, RAB43, RAB4A, RAB4B,
RAB4B-EGLN2, RAB5A, RAB5B, RAB5C, RAB5IF, RAB6A, RAB7A, RAB8A, RAB8B, RAB9A, RABAC1, RABEP1, RABEP2, RABEPK, RABGAP1, RABGAP1L, RABGEF1, RABGGTA, RABGGTB, RABIF, RABL2A, RABL2B, RABL3, RABL6, RAC1,
RAC2, RACGAP1, RACK1, RAD1, RAD17, RAD18, RAD21, RAD21-AS1, RAD21L1, RAD23A, RAD23B, RAD50, RAD51, RAD51AP1, RAD51AP2, RAD51B, RAD51C, RAD51D, RAD51L3-RFFL, RAD52, RAD54B, RAD54L, RAD9A, RAD9B, RAE1,
RAET1K, RAF1, RAI1, RAI14, RALA, RALB, RALBP1, RALGAPA1, RALGAPA2, RALGAPB, RALGDS, RALGPS2, RALY, RAMAC, RAN, RANBP1, RANBP10, RANBP17, RANBP2, RANBP3, RANBP6, RANBP9, RANGAP1, RANGRF, RAP1A,
RAP1B, RAP1GAP, RAP1GDS1, RAP2A, RAP2B, RAP2C, RAPGEF1, RAPGEF6, RARA, RARB, RARS1, RARS2, RASA1, RASA2, RASA3, RASAL2, RASAL3, RASD1, RASEF, RASGEF1B, RASGRP1, RASGRP2, RASGRP3, RASGRP4, RASIP1,
RASL11B, RASSF1, RASSF2, RASSF3, RASSF4, RASSF5, RASSF7, RAVER1, RB1, RB1CC1, RBAK, RBAK-RBAKDN, RBBP4, RBBP5, RBBP6, RBBP7, RBBP8, RBBP8NL, RBBP9, RBCK1, RBFA, RBIS, RBKS, RBL1, RBL2,
RBM10, RBM12, RBM12B, RBM12B-AS1, RBM14, RBM14-RBM4, RBM15, RBM15B, RBM17, RBM18, RBM19, RBM22, RBM23, RBM25, RBM26, RBM26-AS1, RBM27, RBM28, RBM3, RBM33, RBM34, RBM38, RBM39, RBM4, RBM41,
RBM42, RBM43, RBM45, RBM47, RBM48, RBM4B, RBM5, RBM6, RBM7, RBM8A, RBMX, RBMX2, RBMXL1, RBP5, RBPJ, RBSN, RBX1, RC3H2, RCAN1, RCAN3, RCAN3AS, RCBTB1, RCBTB2, RCC1, RCC2,
RCCD1, RCE1, RCHY1, RCL1, RCN1, RCN2, RCOR1, RCOR3, RCSD1, RDH10, RDH11, RDH13, RDH14, RDH5, RDM1, RDX, REC8, RECQL, RECQL4, RECQL5, REDIC1, REEP2, REEP3, REEP4, REEP5,
REEP6, REL, RELA, RELB, RELCH, RELL1, RELL2, RELT, REPIN1, REPS1, RER1, RERE, RERG, RESF1, REST, RETREG2, RETREG3, RETSAT, REV1, REV3L, REX1BD, REXO1, REXO2, REXO4, RFC1,
RFC2, RFC3, RFC4, RFC5, RFESD, RFFL, RFK, RFPL4B, RFT1, RFTN1, RFWD3, RFX1, RFX2, RFX3, RFX5, RFXANK, RFXAP, RGL1, RGL2, RGMB, RGP1, RGS1, RGS10, RGS14, RGS16,
RGS19, RGS2, RGS5, RGS6, RGS9, RGS9BP, RHAG, RHBDD1, RHBDD2, RHBDD3, RHBDF1, RHBDF2, RHBDL1, RHEB, RHEBL1, RHEX, RHNO1, RHOA, RHOB, RHOBTB3, RHOC, RHOD, RHOF, RHOG, RHOH,
RHOQ, RHOT1, RHOT2, RHOV, RHPN1, RHPN1-AS1, RIBC1, RIC1, RIC8A, RIC8B, RICTOR, RIDA, RIF1, RIGI, RILP, RILPL2, RIMKLB, RIMOC1, RIN1, RING1, RINL, RINT1, RIOK1, RIOK2, RIOK3,
RIOX1, RIOX2, RIPK2, RIPK3, RIPK4, RIPOR1, RIPOR2, RIT1, RITA1, RLF, RLIG1, RLIM, RMC1, RMDN1, RMDN3, RMI1, RMI2, RMND1, RMND5A, RMND5B, RMP64, RMRP, RNASE4, RNASE6, RNASEH1
